# mononuclear cell proliferation

Organism: Mus musculus
Source: miEAA, miRPathDB GO Biological process mature

microRNAs (7):
- mmu-miR-148a-3p
- mmu-miR-148b-3p
- mmu-miR-152-3p
- mmu-miR-1960
- mmu-miR-3078-5p
- mmu-miR-378a-3p
- mmu-miR-509-5p
